GO term: regulation of preblastoderm mitotic cell cycle
Species: Drosophila melanogaster
Database: Gene Ontology annotations
Description: A cell cycle process that modulates the rate or extent of the progression through the preblastoderm mitotic cell cycle.
Identifier: GO:0007347
Synonyms: modulation of preblastoderm mitotic cell cycle progression; preblastoderm mitotic cell cycle modulation; preblastoderm mitotic cell cycle regulation; regulation of preblastoderm mitotic cell cycle progression; regulation of progression through preblastoderm mitotic cell cycle
Parent terms: is a regulation of mitotic cell cycle, embryonic
Regulates: regulates preblastoderm mitotic cell cycle
Aspect: biological process
Evidence codes: IMP mutant phenotype

Genes annotated directly (1):
- l(3)mbt (lethal (3) malignant brain tumor): involved in, IMP PMID:14704174
